Gene set: BL1744 (CITED1)
Species: Homo sapiens
Database: Harmonizome dataset NURSA Protein Complexes
Set type: protein complex
Association: protein-protein complex associations by identification of protein in complex recovered using IP-MS
Measurement: protein complex by immuno-precipitation followed by mass spectrometry

Genes (105):
- EEF2 (eukaryotic translation elongation factor 2)
- ACAD10 (acyl-CoA dehydrogenase family member 10)
- POC5 (POC5 centriolar protein)
- TUBG2 (tubulin gamma 2)
- SMARCC2 (SWI/SNF related BAF chromatin remodeling complex subunit C2)
- SMARCD1 (SWI/SNF related BAF chromatin remodeling complex subunit D1)
- TUBGCP6 (tubulin gamma complex component 6)
- PHF10 (PHD finger protein 10)
- TTK (TTK protein kinase)
- EIF4A2 (eukaryotic translation initiation factor 4A2)
- EEF1A2 (eukaryotic translation elongation factor 1 alpha 2)
- GTF2I (general transcription factor IIi)
- KIF5C (kinesin family member 5C)
- SMC4 (structural maintenance of chromosomes 4)
- HSPB1 (heat shock protein family B (small) member 1)
- MYH9 (myosin heavy chain 9)
- TJP2 (tight junction protein 2)
- ARID2 (AT-rich interaction domain 2)
- RUVBL1 (RuvB like AAA ATPase 1)
- ENO1 (enolase 1)
- EPS15 (epidermal growth factor receptor pathway substrate 15)
- FHIP1B (FHF complex subunit HOOK interacting protein 1B)
- EIF4A3 (eukaryotic translation initiation factor 4A3)
- NCAPD3 (non-SMC condensin II complex subunit D3)
- PFKP (phosphofructokinase, platelet)
- MAD1L1 (mitotic arrest deficient 1 like 1)
- HSPA1L (heat shock protein family A (Hsp70) member 1 like)
- ADD3 (adducin 3)
- HSP90AA1 (heat shock protein 90 alpha family class A member 1)
- UBA52 (ubiquitin A-52 residue ribosomal protein fusion product 1)
- SH2D3A (SH2 domain containing 3A)
- EEF1A1 (eukaryotic translation elongation factor 1 alpha 1)
- SMARCA4 (SWI/SNF related BAF chromatin remodeling complex subunit ATPase 4)
- SMARCD3 (SWI/SNF related BAF chromatin remodeling complex subunit D3)
- NUP153 (nucleoporin 153)
- EEF1D (eukaryotic translation elongation factor 1 delta)
- ADD1 (adducin 1)
- DIAPH1 (diaphanous related formin 1)
- YWHAG (tyrosine 3-monooxygenase/tryptophan 5-monooxygenase activation protein gamma)
- PARP1 (poly(ADP-ribose) polymerase 1)
- KIF20A (kinesin family member 20A)
- PCBP2 (poly(rC) binding protein 2)
- HSP90AB1 (heat shock protein 90 alpha family class B member 1)
- VIM (vimentin)
- TUBG1 (tubulin gamma 1)
- HSPA2 (heat shock protein family A (Hsp70) member 2)
- UBA1 (ubiquitin like modifier activating enzyme 1)
- TUBB (tubulin beta class I)
- HLTF (helicase like transcription factor)
- WNK1 (WNK lysine deficient protein kinase 1)
- EPRS1 (glutamyl-prolyl-tRNA synthetase 1)
- TUBGCP2 (tubulin gamma complex component 2)
- HOOK3 (hook microtubule tethering protein 3)
- HSPA1B (heat shock protein family A (Hsp70) member 1B)
- KIF11 (kinesin family member 11)
- TUBGCP3 (tubulin gamma complex component 3)
- PDCD6IP (programmed cell death 6 interacting protein)
- KCTD20 (potassium channel tetramerization domain containing 20)
- PSMC2 (proteasome 26S subunit, ATPase 2)
- SMARCE1 (SWI/SNF related BAF chromatin remodeling complex subunit E1)
- AKTIP (AKT interacting protein)
- FLNA (filamin A)
- SMC2 (structural maintenance of chromosomes 2)
- DCD (dermcidin)
- GATAD2B (GATA zinc finger domain containing 2B)
- ZBTB21 (zinc finger and BTB domain containing 21)
- CSE1L (chromosome segregation 1 like)
- NDRG1 (N-myc downstream regulated 1)
- TUBA3E (tubulin alpha 3e)
- PCBP1 (poly(rC) binding protein 1)
- GAPDH (glyceraldehyde-3-phosphate dehydrogenase)
- TJP1 (tight junction protein 1)
- SHCBP1 (SHC binding and spindle associated 1)
- ANXA2 (annexin A2)
- ACTG1 (actin gamma 1)
- YWHAZ (tyrosine 3-monooxygenase/tryptophan 5-monooxygenase activation protein zeta)
- LMNA (lamin A/C)
- RFC4 (replication factor C subunit 4)
- RACGAP1 (Rac GTPase activating protein 1)
- WNK4 (WNK lysine deficient protein kinase 4)
- TUBA4A (tubulin alpha 4a)
- IQGAP1 (IQ motif containing GTPase activating protein 1)
- MANEA (mannosidase endo-alpha)
- CLASP2 (cytoplasmic linker associated protein 2)
- DDX39A (DExD-box helicase 39A)
- HSPA8 (heat shock protein family A (Hsp70) member 8)
- PSMA3 (proteasome 20S subunit alpha 3)
- ARID1A (AT-rich interaction domain 1A)
- SMARCC1 (SWI/SNF related BAF chromatin remodeling complex subunit C1)
- NPM1 (nucleophosmin 1)
- GTF2IRD2B (GTF2I repeat domain containing 2B)
- TUBA1C (tubulin alpha 1c)
- ACTL6A (actin like 6A)
- TRIM28 (tripartite motif containing 28)
- ACTG2 (actin gamma 2, smooth muscle)
- AHNAK2 (AHNAK nucleoprotein 2)
- DNM1L (dynamin 1L)
- HSPA6 (heat shock protein family A (Hsp70) member 6)
- TUBB4B (tubulin beta 4B class IVb)
- RPLP0 (ribosomal protein lateral stalk subunit P0)
- KIF23 (kinesin family member 23)
- TKT (transketolase)
- FHL3 (four and a half LIM domains 3)
- MYH10 (myosin heavy chain 10)
- HSPA5 (heat shock protein family A (Hsp70) member 5)
